Gene list: XL999
Species: Homo sapiens
Database: Harmonizome dataset DGIdb Drug Targets 2026
Link: https://dgidb.org/results?searchType=drug&searchTerms=XL999
Set type: drug
Association: protein-drug associations by data aggregation and curation
Measurement: association by data aggregation

Genes (10):
- AXL (AXL receptor tyrosine kinase)
- PDGFRB (platelet derived growth factor receptor beta)
- KDR (kinase insert domain receptor)
- SRC (SRC proto-oncogene, non-receptor tyrosine kinase)
- FGFR2 (fibroblast growth factor receptor 2)
- FLT4 (fms related receptor tyrosine kinase 4)
- FLT1 (fms related receptor tyrosine kinase 1)
- FLT3 (fms related receptor tyrosine kinase 3)
- KIT (KIT proto-oncogene, receptor tyrosine kinase)
- FGFR1 (fibroblast growth factor receptor 1)
